Organism: Homo sapiens
Source: Human Phenotype Ontology gene annotations

Genes with this phenotype in their diseases (17):
- JPH1 (junctophilin 1): congenital myopathy 25 (OMIM:620964, 1/1)
- COL9A2 (collagen type IX alpha 2 chain): Multiple epiphyseal dysplasia due to collagen 9 anomaly (ORPHA:166002, occasional)
- COL9A1 (collagen type IX alpha 1 chain): Multiple epiphyseal dysplasia due to collagen 9 anomaly (ORPHA:166002, occasional)
- ERCC6 (ERCC excision repair 6, chromatin remodeling factor): De Sanctis-Cacchione syndrome (OMIM:278800, 1/2)
- PDE4D (phosphodiesterase 4D): PDE4D haploinsufficiency syndrome (ORPHA:439822, occasional)
- UFC1 (ubiquitin-fold modifier conjugating enzyme 1): neurodevelopmental disorder with spasticity and poor growth (OMIM:618076, 1/8)
- CCDC47 (coiled-coil domain containing 47): trichohepatoneurodevelopmental syndrome (OMIM:618268, 2/3)
- COG8 (component of oligomeric golgi complex 8): COG8-congenital disorder of glycosylation (OMIM:611182, 1/1)
- MAN2B1 (mannosidase alpha class 2B member 1): Alpha-mannosidosis, infantile form (ORPHA:309282, occasional)
- STXBP1 (syntaxin binding protein 1): 9q33.3q34.11 microdeletion syndrome (ORPHA:495818, frequent)
- WDR83OS (WD repeat domain 83 opposite strand): neurodevelopmental disorder with variable familial hypercholanemia (OMIM:621016, 1/3)
- COL9A3 (collagen type IX alpha 3 chain): Multiple epiphyseal dysplasia due to collagen 9 anomaly (ORPHA:166002, occasional)
- LMX1B (LIM homeobox transcription factor 1 beta): 9q33.3q34.11 microdeletion syndrome (ORPHA:495818, frequent)
- TGFB3 (transforming growth factor beta 3): Rienhoff syndrome (OMIM:615582, 2/2)
- FEM1B (fem-1 homolog B): neurodevelopmental disorder with behavioral, ear, and skeletal abnormalities (OMIM:621263, 1/1)
- UBE3C (ubiquitin protein ligase E3C): neurodevelopmental disorder with absent speech and movement and behavioral abnormalities (OMIM:620270, 1/3)
- RFC4 (replication factor C subunit 4): Morimoto-Ryu-Malicdan neuromuscular syndrome (OMIM:621010, 1/1)

Phenotype: Bilateral coxa valga
The presence of bilateral coxa valga.
Identifier: HP:0010665
Parent terms: is a Coxa valga
